Kidney-L2-Proximal Tubule Epithelial Segment 3
Homo sapiens, Enrichr library Azimuth 2023

Set type: marker genes of a cell type
Resource: https://azimuth.hubmapconsortium.org/

Genes (9):
- DPYS (dihydropyrimidinase)
- SLC6A13 (solute carrier family 6 member 13)
- SLC28A1 (solute carrier family 28 member 1)
- CDH9 (cadherin 9)
- SMIM2-AS1 (SMIM2 antisense RNA 1)
- ACMSD (aminocarboxymuconate semialdehyde decarboxylase)
- LINC00671 (long independently transcribed non-coding RNA 671)
- SLC13A1 (solute carrier family 13 member 1)
- TINAG (tubulointerstitial nephritis antigen)
